Gene list: Spleen_CT1_T Follicular Regulatory Cell
Species: Homo sapiens
Database: Harmonizome dataset HuBMAP ASCT+B Annotations
Link: http://purl.obolibrary.org/obo/CL_0009113
Set type: cell type
Association: gene-cell type associations from curated genetic association studies
Measurement: association by various assays and literature curation

Genes (7):
- CD4 (CD4 molecule)
- CXCR5 (C-X-C motif chemokine receptor 5)
- FOXP3 (forkhead box P3)
- IL2RA (interleukin 2 receptor subunit alpha)
- ISG20 (interferon stimulated exonuclease gene 20)
- PDCD1 (programmed cell death 1)
- RPL17-C18orf32 (RPL17-C18orf32 readthrough)
